Gene set: neurotransmitter transport (GO:0006836)
Species: Caenorhabditis elegans
Database: WormEnrichr library GO Biological Process AutoRIF
Set type: genes linked to the term through PubMed papers that mention both

Genes (54):
- lev-9 (Protein lev-9)
- casy-1 (Calsyntenin C-terminal domain-containing protein;Secreted calsyntenin-1)
- trak-1 (HAP1 N-terminal domain-containing protein)
- abts-1 (Anion exchange protein)
- gar-3 (Muscarinic acetylcholine receptor gar-3)
- aex-3 (MAP kinase-activating death domain protein)
- ser-4 (G-protein coupled receptors family 1 profile domain-containing protein)
- flp-21 (GLGPRPLRF-amide)
- C56E6.2 (Ras-related protein Rab-21)
- pkc-1 (Protein kinase C;Protein kinase C-like 1B)
- slo-1 (BK channel;Calcium-activated potassium channel slo-1)
- mgl-3 (G-protein coupled receptors family 3 profile domain-containing protein)
- slo-2 (RCK N-terminal domain-containing protein)
- ykt-6 (synaptobrevin family protein)
- egl-1 (Programmed cell death activator egl-1)
- unc-6 (Netrin unc-6)
- dbl-1 (Protein dbl-1)
- smf-1 (NRAMP-like transporter smf-1)
- mod-5 (Transporter)
- cha-1 (Choline O-acetyltransferase)
- unc-9 (Innexin;Innexin unc-9)
- zag-1 (Zinc finger E-box-binding homeobox protein zag-1)
- nkcc-1 (Solute carrier family 12 member 1;Solute carrier family 12 member 9)
- ham-2 (Zinc finger protein ham-2)
- egl-19 (Voltage-dependent L-type calcium channel subunit alpha)
- cni-1 (Protein cornichon homolog 1)
- unc-103 (Cyclic nucleotide-binding domain-containing protein;Potassium voltage-gated channel unc-103)
- cat-4 (GTP cyclohydrolase 1)
- daf-16 (Forkhead box protein O)
- unc-1 (Band 7 domain-containing protein;Protein unc-1)
- mdt-28 (Coiled-coil domain-containing protein mdt-28)
- cav-1 (Caveolin;Caveolin-1)
- tom-1 (Lethal giant larvae homologue 2 domain-containing protein;V-SNARE coiled-coil homology domain-containing protein)
- bas-1 (Aromatic-L-amino-acid decarboxylase)
- lgc-55 (Ligand-Gated ion Channel)
- flp-2 (SPREPIRF-amide)
- ceh-28 (Homeobox protein ceh-28)
- sem-4 (Spalt-like protein sem-4)
- pgp-9 (P-GlycoProtein related)
- ser-7 (G-protein coupled receptors family 1 profile domain-containing protein)
- tph-1 (Biopterin-dependent aromatic amino acid hydroxylase family profile domain-containing protein)
- skn-1 (BZIP domain-containing protein;Protein skinhead-1)
- emb-27 (Cell division cycle protein 16 homolog)
- swip-10 (Metallo-beta-lactamase domain-containing protein 1)
- unc-5 (Netrin receptor unc-5)
- unc-40 (Netrin receptor unc-40)
- egl-17 (uncharacterized protein)
- stl-1 (Stomatin-like protein stl-1)
- rab-3 (Ras-related protein Rab-3)
- unc-18 (Acetylcholine regulator unc-18)
- ham-3 (SWI/SNF chromatin-remodeling accessory subunit 1)
- kcc-2 (K+/Cl-Cotransporter)
- unc-3 (Transcription factor unc-3)
- flp-5 (GAKFIRF-amide)
